# cellular response to stress

Organism: Aspergillus nidulans FGSC A4
Source: Gene Ontology annotations
Aspect: biological process
Further genes annotated only to more specific terms: 426
Evidence codes: IEA electronic annotation

Any process that results in a change in state or activity of a cell (in terms of movement, secretion, enzyme production, gene expression, etc.) as a result of a stimulus indicating the organism is under stress. The stress is usually, but not necessarily, exogenous (e.g. temperature, humidity, ionizing radiation).

Genes annotated directly: involved in, IEA (10):
ANIA_07661, cpcC, gcnE, rrd1, spt6, cdcA, sepA, gcy1, asf1, hulA

Identifier: GO:0033554
Parent terms: is a response to stress; is a cellular response to stimulus
Child terms with annotated genes: DNA damage response (230); cellular response to starvation (51); stress-activated protein kinase signaling cascade (4); cellular response to heat (23); response to endoplasmic reticulum stress (44); cellular response to topologically incorrect protein (20); regulation of translation in response to stress (2); cellular response to chemical stress (97); cellular detoxification of nitrogen compound (2); cellular response to hypoxia (1); cellular response to sterol depletion (5); stress-induced homeostatically regulated protein degradation pathway (1); integrated stress response signaling (2)
